microRNA set: Cebpa
Species: Rattus norvegicus
Database: miEAA, miRTarBase mature

microRNAs (1):
- rno-miR-182
